Transcription factor: ZNF691 (zinc finger protein 691)
Species: Homo sapiens
Database: ChEA3 tissue library, cervix
Content: genes co-expressed with the factor in samples of this tissue

Co-expressed genes (300):
AK2, ABHD6, CLK2, TMEM177, MKS1, AMER1, DHRS11, PARS2, NPRL2, FAHD2CP, TMEM253, KHK, ASB13, HOXC4, JAGN1, TSSK3, COPS7A, DPAGT1, SIGMAR1, RP4-740C4.5, AMIGO1, RSAD1, DUSP5P1, LARS2, CHCHD4,
RNF214, ANKRD34A, HOXC6, LHX4, SCML2P1, CA11, RP11-381E24.1, PDCD2L, ANKRD39, SIRT3, POC1A, METAP1D, LAS1L, ERP29, LYSMD1, SYPL2, NR1H3, TRAP1, ELP5, UCK2, P2RX5, RPUSD3, PSEN2, TMEM37, RP11-111H13.1,
EIF2B1, NUDT17, TRIT1, SFXN4, TCFL5, RAET1K, CDNF, HOXC9, HOXB5, CDCA3, CTD-2583A14.11, FAHD2A, FAM229A, CTA-246H3.11, RP11-638I8.1, B9D1, CCDC77, PRRT1, COQ2, ARRB2, TMEM147, TMEM9, EXOSC10, ZNF692, ZBTB5,
ZNF239, SLC25A28, RP11-577H5.1, PIGS, DNAJA3, CIAO1, CFAP298, FHIP1B, HOXC11, VAMP1, NOP2, QRICH1, DCAF1, COA4, DHRS13, CMTM1, RTN4IP1, MINAR1, NDUFS2, TRABD2A, MRPS5, PPIB, ASIC3, FAM131C, EME1,
ATP5MC1, CD70, WDR46, DHRS4L1, AC013268.3, MIR1199, ZDHHC3, MARS2, HSBP1L1, ZNF77, CCNO, PGAP2, CYB5D1, RNF220, PCYOX1L, DISP1, ATP6V1G2, CDPF1, GMPPA, MPV17L2, HOXD9, ZKSCAN4, AC006011.4, TTC41P, PTPMT1,
ZNF740, ENTR1, TMEM186, PARP3, DLL3, S1PR5, HARS2, BLMH, ZNF76, MT-CO2, MCIDAS, ZNF343, XXYLT1, UROD, COASY, NPTX1, CLDND2, BCS1L, GEMIN7, CD19, TMX2, SMIM45, ZSCAN9, ATRAID, DCAF8,
ATAT1, CRTAP, TADA1, PACC1, UQCC6, FANCE, DDX42, LPCAT3, AC090945.1, PAQR6, MRPL58, NOLC1, INTS4P1, CFL1P5, LPCAT1, MRM3, RP11-157J24.1, MRPS15, CTD-2207O23.12, RFX5, RP11-562I5.2, FKBPL, SLC29A1, FGFBP3, FAM167B,
ZNF767P, C10orf95, CCNE1, CCDC51, RP4-730K3.3, NEU3, USP21, MRPS7, MAGEA6, DPH2, AKAP1, TRMT61B, IL17RB, HSPA8P14, METTL13, ZMYM3, FBXO43, CCER2, ALG3, TRAPPC3, FOXRED1, MACIR, NIPSNAP1, HTATSF1P2, SPIN2B,
IMMT, DNMT3B, ATP5F1B, OR2B6, PCBD1, FAHD2B, RAD54L, PRSS16, ARPC4-TTLL3, MRPS21, SH3GL2, PODXL2, SAP130, AGPAT1, DMAC1, EIF2AK1, SMYD5, TMEM198B, TLE6, DLX4, VKORC1, PTDSS1, NPY4R2, SYCE2, GUCY2EP,
TCERG1, LYG1, PDHA1, REPIN1, POMGNT1, CTSZ, RP11-168A11.4, GBA1LP, RGL3, PPT2, FKBP10, HOXB6, ZSWIM5, MCCC2, ZNF384, PDXP, DNASE2, MAGEA12, ZNF488, EFNA4, MRPL55, HNRNPA1P59, XPA, PEX5, BRD8,
RMI2, TTC13, INO80E, PPOX, SRRM2, ASB9, RNPS1, NAXD, G6PC3, BUD23, SNX17, DNAAF3, DRC4, RTL6, NTHL1, HRCT1, RBPMS2, COQ9, BCL6B, INHBC, GABRA3, HSD17B1P1, RP11-797H7.1, DMAP1, ABCA4,
ZNF221, EIF3D, TMEM69, UBE2T, GTF2H4, ENTPD2, ZNF202, TMEM63B, KIF2C, MTNAP1, UQCC5, NXPH4, LTAP1, CCDC137, DLX1, DDX41, AIFM1, GUCY1B2, RP11-175P13.3, TXNDC12, S100A3, AAAS, C6orf136, GORASP1, TAB1
